Gene set: Muckle-Wells syndrome
Species: Homo sapiens
Database: Enrichr library Jensen DISEASES
Set type: genes associated with a disease
Resource: http://diseases.jensenlab.org/

Genes (10):
- ATN1 (atrophin 1)
- CASP1 (caspase 1)
- IL1B (interleukin 1 beta)
- IL1RN (interleukin 1 receptor antagonist)
- LYZ (lysozyme)
- MEFV (MEFV innate immunity regulator, pyrin)
- MVK (mevalonate kinase)
- NLRP1 (NLR family pyrin domain containing 1)
- NLRP3 (NLR family pyrin domain containing 3)
- NOD2 (nucleotide binding oligomerization domain containing 2)
